bronchiectasis with or without elevated sweat chloride 2
Homo sapiens, GenCC gene-disease validity submissions

Identifier: MONDO:0013087

Genes (1):
- SCNN1A (sodium channel epithelial 1 subunit alpha): moderate (autosomal dominant, Ambry Genetics); limited (unknown, Labcorp Genetics (formerly Invitae)) PMID:15077107 PMID:19462466; limited (autosomal dominant, PanelApp Australia) PMID:19017867 PMID:19462466
